Organism: Homo sapiens
Source: ChEA3 tissue library, prostate
Content: genes co-expressed with the factor in samples of this tissue

Co-expressed genes (300):
MTCO1P25, HOATZ, RP4-701O16.5, TMEM239, CNDP1, AC111200.2, RP11-390M11.1, ZNF90P3, ODAPH, CHIAP2, DDX25, RP11-1016B18.1, LRTOMT, CYP2B6, RP11-804M7.1, STMND1, SPATA31A7, FGF22, DNAJC5B, SPMIP8, CTD-3105H18.14, CRPPA, CSTL1, PDCD6IPP2, LRRC36,
TMEM105, FAAP24, EXD1, PSPN, P2RX3, RP11-354K4.1, CTD-2651B20.5, AC013474.4, AL354828.1, ZG16, MOBP, CDHR4, RP1-296G17.3, RP11-209M4.1, TMEM145, AC004953.1, TRIML2, PRR19, LYPD5, KCTD19, OR6R2P, AC083899.1, SWSAP1, ZNF90, FAM221B,
ABHD1, HMGB1P39, PTGIR, POU6F2, CTD-2006C1.13, TBCAP2, CTD-2501B8.1, NIFKP4, ADAM29, SVOP, TERB1, AC009967.3, ZNF788P, CHST5, LILRA2, ARID3A, NPFFR1, MTND2P12, MARCKSL1P2, GALNT9, AC068044.1, RP11-93O17.2, GUSBP5, HRK, MTND1P10,
SLC5A5, FLG2, FLT3LG, RXFP1, CRLF2, PRR23C, CMB9-22P13.1, CRIPTO, STOML1, MTND4P30, SLC25A48, NR1I3, SYNPO2L, ATP5MGL, RP11-23E10.4, SLC28A2, NQO2, RP11-36C20.1, DNAJC17, CCNB3P1, RP5-928E24.4, RPL12P27, RP11-480O10.2, DPP6, CCL15,
CTC-479C5.12, POLD4, FMO9P, ZNF396, C2orf81, CCL22, SUN3, PPP1R42, PCDHB1, RP11-34P1.1, RPL12P13, ZFR2, NLRP8, PHKG1, AIPL1, ZNF556, AMD1P4, ZNF257, MGC2752, HVCN1, RSU1P2, LL0XNC01-131B10.2, AC105339.1, NPM1P4, RP11-820K3.2,
LDHBP1, MAGIX, RP11-15G8.1, RPL21P122, DYDC1, FAM124A, RP11-90O23.1, PDILT, SLC60A2P1, RP11-734E19.1, RPL23AP38, CATSPERH, NCR1, ZNF766, GBP1P1, CCDC62, RFX4, SIX3, SERPINB10, BRICD5, GABBR2, RP11-44D5.1, MYL10, RP11-43P5.1, KRTAP9-6,
TEKT3, SYT14, ZBTB8A, RPL29P25, CTC-454I21.3, DEGS2, CYP1A2, POLR1G, RPL7P41, HMGN1P37, SPDYE7P, RPS11P6, COA8, RMND5B, RP11-315D16.2, ZNF567, PRAM1, DGCR6, RPGRIP1, AC008686.1, RPL5P12, PDE4C, LINC03042, ZNF791, ZBTB3,
GGTA2P, CTD-2521M24.4, CIBAR1P2, ZNF20, DNAAF1, KLLN, DSTYK, SLC12A3, BRD7P2, NIM1K, KRT42P, KRTAP5-4, RP11-113I24.1, PDE6B, BNIP3P28, PPM1N, SHC1P2, RP11-294O2.1, RNASEK-C17orf49, CDC20B, FAM227B, ANKRD16, ZNF414, RP11-24B13.2, MESD,
PTGES3L, RAD9A, MSS51, STX1B, FAM180B, ANKRD62, PSMD10P2, EIF5AL1, MRPL49P1, HNRNPA1P3, EMILIN3, FOXH1, NKAP, SOX6, LRRN4CL, PPIL6, RBM22P2, ARHGAP19-SLIT1, DGAT1, GRK4, FUT2BP, FLACC1, EFCAB10, RPL13AP6, PPP1R27,
PHACTR1, PTGDR2, SRPK2P1, B3GNT4, CYP3A43, RP11-583F2.1, SYT5, GS1-309P15.4, GP1BB, TIMM50, FUZ, OLAH, TBCAP3, NAP1L6P, C5orf63, RP11-345J4.5, TRAPPC5, GEMIN6, FAM78A, SLC26A8, HMGN1P14, RBMY2FP, QTGAL, CCDC74BP1, RRP8,
ZNF829, RPL23AP57, DUSP28, OR7D2, DLEC1, FCAR, RP11-130L8.3, LYPD4, MOV10L1, LIPC, IGDCC3, COL20A1, DAND5, SLC7A9, RTBDN, ZNF969P, SLC36A3, AC129778.2, ZNF273, TRIM72, ITFG2, POMT2, ATP1A4, TTC36, OR1AB1P,
GRM3, ST13P15, CABP7, RPL12P12, P2RY11, USP27X, DHODH, NSRP1, IFT22, RP11-339B9.1, RPL5P24, ZDHHC24, FRRS1L, MIXL1, RP11-434D2.9, TCF23, CCDC27, RP4-785G19.2, UNGP1, PRRG3, FAM74A4, RP11-290O12.1, SPMIP5, SLC39A4, C12orf43

Transcription factor: ZNF157 (zinc finger protein 157)
